Disease: familial adenomatous polyposis 4
Species: Xenopus tropicalis
Database: Alliance of Genome Resources disease annotations
Description: A familial adenomatous polyposis characterized by the development of multiple colonic adenomas in adulthood, often with progression to colorectal cancer and that has material basis in compound heterozygous mutation in the MSH3 gene on chromosome 5q11.
Identifier: DOID:0080412
Synonyms: FAP4; MSH3-RELATED ATTENUATED FAMILIAL ADENOMATOUS POLYPOSIS
Parent terms: is a familial adenomatous polyposis; is a autosomal recessive disease
Evidence codes: IEA electronic annotation

Associated genes (1):
- msh3 (mutS homolog 3): implicated via orthology, IEA based on MSH3 (Hsa)
